microRNA set: adaptive thermogenesis (GO:1990845)
Species: Mus musculus
Database: miEAA, GO Annotations indirect mature

microRNAs (18):
mmu-let-7b-5p, mmu-miR-124-3p, mmu-miR-133a-3p, mmu-miR-136-5p, mmu-miR-15a-5p, mmu-miR-1a-3p, mmu-miR-210-3p, mmu-miR-24-3p, mmu-miR-30e-5p, mmu-miR-324-3p, mmu-miR-329-3p, mmu-miR-362-3p, mmu-miR-466f-3p, mmu-miR-466i-3p, mmu-miR-466q, mmu-miR-467f, mmu-miR-669f-3p, mmu-miR-709
